Disease: nuclear type mitochondrial complex I deficiency 21
Species: Rattus norvegicus
Database: Rat Genome Database disease ontology annotations
Description: A nuclear type mitochondrial complex I deficiency that has material basis in homozygous or compound heterozygous mutation in the NUBPL gene on chromosome 14q12.
Identifier: DOID:0112088
Synonyms: MC1DN21; NUBPL-RELATED CONDITION
Parent terms: is a autosomal recessive disease; is a nuclear type mitochondrial complex I deficiency
Evidence codes: ISO sequence orthology

Genes annotated directly (2):
- Nubpl (NUBP iron-sulfur cluster assembly factor, mitochondrial): ISO from OMIM; ISO from ClinVar PMID:16199547
- Serpina1 (serpin family A member 1): ISO from ClinVar PMID:14767073
